Organism: Mus musculus
Source: miEAA, miRWalk GO mature

microRNAs (2):
- mmu-miR-124-3p
- mmu-miR-149-5p

microRNA set: GO0043218 compact myelin
